GO term: L-glutamate dehydrogenase [NAD(P)+] activity
Species: Bos taurus
Database: Gene Ontology annotations
Description: Catalysis of the reaction: L-glutamate + NAD(P)+ + H2O = 2-oxoglutarate + NH4+ + NAD(P)H + H+.
Identifier: GO:0004353
Synonyms: L-glutamate:NAD(P)+ oxidoreductase (deaminating)
Parent terms: is a amino-acid dehydrogenase [NAD(P)+] activity
Child terms with annotated genes: L-glutamate dehydrogenase (NAD+) activity (1); L-glutamate dehydrogenase (NADP+) activity (1)
Aspect: molecular function
Evidence codes: IEA electronic annotation; ISS sequence or structural similarity

Genes annotated directly (1):
- GLUD1 (glutamate dehydrogenase 1): enables, IEA; ISS
